# tRNA-specific adenosine deaminase activity

Organism: Macaca mulatta
Source: Gene Ontology annotations
Aspect: molecular function
Evidence codes: IBA biological aspect of ancestor; IEA electronic annotation

Catalysis of the reaction: adenosine + H2O = inosine + NH4+, in a tRNA molecule.

Genes annotated directly (2):
- ADAT2 (adenosine deaminase tRNA specific 2): enables, IEA
- ADAT1 (adenosine deaminase tRNA specific 1): enables, IBA; IEA

Genes annotated directly: enables, IBA (5):
- ADAD1 (adenosine deaminase domain containing 1)
- ADAD2 (adenosine deaminase domain containing 2)
- ADAR (adenosine deaminase RNA specific)
- ADARB1 (adenosine deaminase RNA specific B1)
- ADARB2 (adenosine deaminase RNA specific B2 (inactive))

Identifier: GO:0008251
Synonyms: tRNA-adenosine deaminase activity
Parent terms: is a adenosine deaminase activity; is a catalytic activity, acting on a tRNA
Child terms with annotated genes: tRNA-specific adenosine-37 deaminase activity (1); tRNA-specific adenosine-34 deaminase activity (1)
